Cell type: Macrophages, Prostate
Species: Homo sapiens
Database: singleCellBase
Papers: Identification of a distinct luminal subgroup diagnosing and stratifying early stage prostate cancer by tissue-based single-cell RNA sequencing
Tissue: Prostate

Markers, PMID 33032611 (1):
MS4A6A
